otolith development (GO:0048840)
Danio rerio, FishEnrichr library GO Biological Process GeneRIF Predicted zscore

Set type: genes predicted for the term from their co-expression with genes already linked to it

Genes (65):
- piezo1 (piezo type mechanosensitive ion channel component 1 (Er blood group))
- tfap2c (transcription factor AP-2 gamma (activating enhancer binding protein 2 gamma))
- myo5b (myosin VB)
- pkd2 (polycystic kidney disease 2)
- lum (lumican)
- dlx3b (distal-less homeobox 3b)
- rbp4 (retinol binding protein 4, plasma)
- col1a1b (collagen, type I, alpha 1b)
- myo1cb (myosin Ic, paralog b)
- cfl1l (cofilin 1 (non-muscle), like)
- cldnb (claudin b)
- cemip2 (cell migration inducing hyaluronidase 2)
- cavin1b (caveolae associated protein 1b)
- crabp2a (cellular retinoic acid binding protein 2, a)
- lrp5 (low density lipoprotein receptor-related protein 5)
- sparc (secreted protein, acidic, cysteine-rich (osteonectin))
- jupa (junction plakoglobin a)
- jag2b (jagged canonical Notch ligand 2b)
- enpp2 (ectonucleotide pyrophosphatase/phosphodiesterase 2)
- aqp3a (aquaporin 3a)
- ldb2a (LIM domain binding 2a)
- col12a1a (collagen, type XII, alpha 1a)
- nes (nestin)
- abrab (actin binding Rho activating protein b)
- mmp14a (matrix metallopeptidase 14a (membrane-inserted))
- egfra (epidermal growth factor receptor a (erythroblastic leukemia viral (v-erb-b) oncogene homolog, avian))
- upk3b (uroplakin 3b)
- osr1 (odd-skipped related transcription factor 1)
- jag1b (jagged canonical Notch ligand 1b)
- fgfr2 (fibroblast growth factor receptor 2)
- col18a1a (collagen type XVIII alpha 1 chain a)
- ccdc80 (coiled-coil domain containing 80)
- ano1a (anoctamin 1, calcium activated chloride channel a)
- erbb3a (erb-b2 receptor tyrosine kinase 3a)
- abcc6a (ATP binding cassette subfamily C member 6a)
- twist3 (twist3)
- hspg2 (heparan sulfate proteoglycan 2)
- ism1 (isthmin 1)
- notum2 (notum pectinacetylesterase 2)
- hmgcs1 (3-hydroxy-3-methylglutaryl-CoA synthase 1 (soluble))
- runx2b (RUNX family transcription factor 2b)
- tnfrsf1a (tumor necrosis factor receptor superfamily, member 1a)
- mul2 (mitochondrial E3 ubiquitin protein ligase 2)
- srgap2 (SLIT-ROBO Rho GTPase activating protein 2)
- net1 (neuroepithelial cell transforming 1)
- grhl1 (grainyhead like transcription factor 1)
- il6st (interleukin 6 cytokine family signal transduce)
- egfl6 (EGF like domain multiple 6)
- ntn5 (netrin 5)
- pdgfrb (platelet-derived growth factor receptor, beta polypeptide)
- mmp2 (matrix metallopeptidase 2)
- tp63 (tumor protein p63)
- notch3 (notch receptor 3)
- ltbp3 (latent transforming growth factor beta binding protein 3)
- ar (androgen receptor)
- cd2ap (CD2 associated protein)
- hoxc9a (homeobox C9a)
- creb3l2 (cAMP responsive element binding protein 3 like 2)
- zbtb16a (zinc finger and BTB domain containing 16a)
- cav1 (caveolin 1)
- pappa2 (pappalysin 2)
- ptgdsb.1 (prostaglandin D2 synthase b, tandem duplicate 1)
- col12a1b (collagen, type XII, alpha 1b)
- mdka (midkine a)
- pdlim5a (PDZ and LIM domain 5a)
